microRNA set: WP22 IL 9 signaling pathway
Species: Homo sapiens
Database: miEAA, miRWalk Pathways mature

microRNAs (56):
- hsa-let-7a-5p
- hsa-let-7b-5p
- hsa-let-7e-5p
- hsa-miR-1-3p
- hsa-miR-100-5p
- hsa-miR-101-3p
- hsa-miR-106b-5p
- hsa-miR-1229-3p
- hsa-miR-124-3p
- hsa-miR-125b-5p
- hsa-miR-126-3p
- hsa-miR-128-3p
- hsa-miR-133a-3p
- hsa-miR-145-5p
- hsa-miR-146a-5p
- hsa-miR-155-5p
- hsa-miR-15b-5p
- hsa-miR-16-5p
- hsa-miR-17-5p
- hsa-miR-181a-5p
- hsa-miR-193b-3p
- hsa-miR-199a-3p
- hsa-miR-20a-5p
- hsa-miR-20b-5p
- hsa-miR-21-5p
- hsa-miR-221-3p
- hsa-miR-222-3p
- hsa-miR-23b-3p
- hsa-miR-28-5p
- hsa-miR-296-3p
- hsa-miR-29a-3p
- hsa-miR-29b-3p
- hsa-miR-29c-3p
- hsa-miR-30a-5p
- hsa-miR-30c-5p
- hsa-miR-320a-3p
- hsa-miR-320b
- hsa-miR-324-3p
- hsa-miR-335-5p
- hsa-miR-337-3p
- hsa-miR-34a-5p
- hsa-miR-376a-3p
- hsa-miR-378a-3p
- hsa-miR-423-3p
- hsa-miR-424-5p
- hsa-miR-433-3p
- hsa-miR-483-5p
- hsa-miR-497-5p
- hsa-miR-615-3p
- hsa-miR-7-5p
- hsa-miR-766-3p
- hsa-miR-769-5p
- hsa-miR-92a-3p
- hsa-miR-92b-3p
- hsa-miR-93-3p
- hsa-miR-93-5p
